Mendelian susceptibility to mycobacterial diseases due to partial JAK1 deficiency
Homo sapiens, Orphanet rare diseases and associated genes

A rare primary immunodeficiency characterized by recurrent atypical mycobacterial infections, accompanied by relatively minor viral infections, on an immunological background of reduced induction of expression of interferon-regulated genes and dysregulated cytokine production, as revealed by laboratory studies. Global developmental delay and occurrence of non-hematopoietic malignancy at a young age have been reported in association.

Identifier: ORPHA:574957
Parent terms: is a Autosomal recessive mendelian susceptibility to mycobacterial diseases due to a partial deficiency

Associated genes (1):
- JAK1 (Janus kinase 1): disease-causing germline mutation(s), PMID:30264912
